Organism: Mus musculus
Source: Alliance of Genome Resources disease annotations
Evidence codes: IEA electronic annotation

Associated genes (1):
- Sufu (SUFU negative regulator of hedgehog signaling): implicated via orthology, IEA based on SUFU (Hsa)

Disease: nevoid basal cell carcinoma syndrome 2
A nevoid basal cell carcinoma syndrome that has material basis in heterozygous mutation in the SUFU gene on chromosome 10q24.
Identifier: DOID:0070366
Synonyms: basal cell nevus syndrome 2; BCNS2; NBCCS2
Parent terms: is a nevoid basal cell carcinoma syndrome
